mafb
Homo sapiens, Harmonizome dataset GeneRIF Biological Term Annotations

v-maf avian musculoaponeurotic fibrosarcoma oncogene homolog B. The protein encoded by this gene is a basic leucine zipper (bZIP) transcription factor that plays an important role in the regulation of lineage-specific hematopoiesis. The encoded nuclear protein represses ETS1-mediated transcription of erythroid-specific genes in myeloid cells. This gene contains no introns. [provided by RefSeq, Jul 2008] (NCBI Entrez Gene Database, 9935)

Set type: biological term
Association: gene-biological term associations from literature-supported statements describing functions of genes
Measurement: association by literature curation

Genes (13):
PDX1, LRP1, MAFA, IL10, GATA3, STAT3, NKX6-1, TFE3, MYC, MAFB, HOXA10, SPI1, ABCA4
